# negative regulation of ascospore formation

Organism: Candida parapsilosis CDC317
Source: Gene Ontology annotations
Aspect: biological process
Evidence codes: IEA electronic annotation

Any process that stops, prevents, or reduces the frequency, rate or extent of ascospore formation, a process in which a sexual spore, named ascospore, from Ascomycete fungi was produced inside an ascus.

Genes annotated directly (1):
- CLB2 (B-type cyclin): acts upstream of or within, IEA

Identifier: GO:0075297
Parent terms: is a negative regulation of cell development; is a negative regulation of cell cycle process; is a regulation of ascospore formation; is a negative regulation of sexual sporulation resulting in formation of a cellular spore
Regulates: negatively regulates ascospore formation
